GO term: thiamine-containing compound metabolic process
Species: Macaca mulatta
Database: Gene Ontology annotations
Description: The chemical reactions and pathways involving thiamine (vitamin B1), and compounds derived from it.
Identifier: GO:0042723
Synonyms: thiamin and derivative metabolic process; thiamin and derivative metabolism; thiamin-containing compound metabolic process; thiamine and derivative metabolic process; thiamine and derivative metabolism; thiamine-containing compound metabolism
Parent terms: is a sulfur compound metabolic process; is a pyrimidine-containing compound metabolic process
Child terms with annotated genes: thiamine metabolic process (3); thiamine diphosphate metabolic process (5); thiamine-containing compound biosynthetic process (5)
Aspect: biological process
Evidence codes: IEA electronic annotation

Genes annotated directly (3):
- THTPA (thiamine triphosphatase): involved in, IEA
- SLC19A2 (solute carrier family 19 member 2): involved in, IEA
- SLC25A19 (solute carrier family 25 member 19): involved in, IEA

Further genes annotated to more specific terms (3):
SLC19A3 ACP3 TPK1
